Set: pulmonary artery endothelial cell line
Species: Homo sapiens
Database: Harmonizome dataset TISSUES Text-mining Tissue Protein Expression Evidence Scores
Set type: tissue
Association: protein-tissue associations from automated text-mining of biomedical literature
Measurement: association by text-mining

Genes (189):
KNG1, PXN, NOS3, ALB, EDN1, LIPN, MBTPS1, CAT, SOD2, CDH5, TNF, XDH, F2RL2, MYLK, ICAM1, CTTN, PLA2G1B, F2R, PLD2, SPHK2, ICMT, MYLK3, SKIC2, CALM3, CALM2,
CALM1, ACE, CORO1B, SELE, SRC, DECR1, MARCKS, RIN2, SPHK1, NOX5, BMPR2, CAV1, P2RY2, TXNDC17, TGFB1, BBX, MPO, XG, GIT2, FN1, NDUFC2, GDF2, CASP3, DNASE1, TRPC1,
SNRNP70, RBPJL, HTR7, PLG, BET1, HBP1, CCL11, NOX1, DAPK3, IQGAP1, RAC3, RAC1, SEBOX, CLIC4, PLAU, USP1, AKT1, JUN, RCN1, SELP, MAPK14, CCDC34, PLA2G6, DNM2, NAMPT,
PTGIR, HMOX1, PTPRD, PTPN12, IL1B, MARCKSL1, CCL2, PRCP, HSPBP1, ANXA5, MAPK10, NOXA1, VCL, KCNJ2, NOX3, CTNND1, CALD1, NFKBIA, EGR1, GIT1, RAP2B, RAB1B, SAR1A, ARF3, SPR,
PTPN11, PTAFR, FGF2, OAZ1, F3, GUCY2C, VEGFA, NPR1, RDX, CCL26, KAT5, CCL13, PSMC6, HTR1B, GAPDH, CYP11B2, VASP, DDAH1, ATR, G6PD, PCDH8, ELANE, ATP2A3, PLAT, TGFBR1,
MSN, EDNRB, NPPA, CCL27, PPP1R12A, CXCL8, NR1I2, ITGAM, RAMP2, NR0B2, CALCRL, LIG3, CCL24, THBD, NR1H4, AIFM1, ACVRL1, RBMS1, ACVR2A, SGPL1, NONO, ENDOG, CYP2J2, NFKBIB, CASP8,
CFL1, LGALS1, PPARG, KLF2, CTSG, PARP1, ESRRA, IFNAR2, HDAC6, PTGIS, ENTPD2, IGFBP4, PLA2G4A, MAP3K5, MAP2K4, HMBS, GAS6, THBS1, SP3, PROCR, NR3C2, FLNC, CXCR2, APLNR, ZHX2,
MAP2K3, PYCR1, AXL, BMPR1A, PRTN3, BDKRB1, TF, CDC42, EPO, PTPA, ITGB4, ECE1, PTPN3, ARHGEF12
